PMC6085686-12920 2018 383 MOESM1 ESM.docx-1-AKT1 AKT1
Homo sapiens, Enrichr library Rummagene kinases

Study: PMC6085686
Set type: gene sets mined from supplementary tables of open-access papers
Resource: https://rummagene.com/

Genes (10):
IDH2, EZH2, BRAF, FGFR3, KIT, GNAQ, CTNNB1, PDGFRA, SMO, MPL
